# planar cell polarity pathway involved in heart morphogenesis (GO:0061346)

Organism: Mus musculus
Source: miEAA, GO Annotations indirect mature

microRNAs (8):
- mmu-miR-466q
- mmu-miR-466f-3p
- mmu-miR-7b-5p
- mmu-miR-362-3p
- mmu-miR-467f
- mmu-miR-329-3p
- mmu-miR-669c-3p
- mmu-miR-223-3p
